Organism: Mus musculus
Source: Gene Ontology annotations
Aspect: biological process
Evidence codes: IBA biological aspect of ancestor; IDA direct assay; IEA electronic annotation; IMP mutant phenotype; ISO sequence orthology; ISS sequence or structural similarity

Genes annotated directly (37):
- Stc2 (stanniocalcin 2): acts upstream of or within, IMP PMID:15485913
- Wfs1 (wolframin ER transmembrane glycoprotein): involved in, IMP PMID:16571599; IMP (occurs in type B pancreatic cell; negatively regulates translation; positively regulates ERAD pathway) PMID:19911006; IBA
- Tmtc4 (transmembrane and tetratricopeptide repeat containing 4): acts upstream of or within, IMP (occurs in cochlea) PMID:30188326 | involved in, IBA
- Eif2ak3 (eukaryotic translation initiation factor 2 alpha kinase 3): acts upstream of or within, IMP PMID:10882126; IMP PMID:11430819; IDA PMID:14517290; IMP PMID:15542627; 3 more | involved in, ISS; IEA; ISO
- Ero1a: acts upstream of or within, IDA PMID:15601821 | involved in, IBA
- Herpud1: acts upstream of or within, IDA PMID:10922362 | involved in, IBA
- Erlec1: involved in, IEA; IBA
- Qrich1 (glutamine-rich 1): involved in, ISS; ISO
- Stub1 (STIP1 homology and U-Box containing protein 1): involved in, IDA PMID:12150907
- Atf3 (activating transcription factor 3): involved in, IMP PMID:14729979
- Ifng (interferon gamma): acts upstream of or within, IDA PMID:15911877
- Serp1: acts upstream of or within, IMP (occurs in pancreas) PMID:16415102 | involved in, IBA
- Casp12 (caspase 12): acts upstream of or within, IDA PMID:10882126
- Ermp1: acts upstream of or within, ISO
- Eif2ak2 (eukaryotic translation initiation factor 2-alpha kinase 2): acts upstream of or within, IDA PMID:15542627 | involved in, IEA
- Ern2: involved in, IEA
- Nfe2l2 (nuclear factor, erythroid derived 2, like 2): acts upstream of or within, IDA PMID:14517290
- Ptpn1 (protein tyrosine phosphatase, non-receptor type 1): involved in, ISS; IEA; ISO
- Hspa5 (heat shock protein family A (Hsp70) member 5): involved in, IMP PMID:19816510; IBA
- Prnp (prion protein): involved in, ISO; IEA
- Creb3l1 (cAMP responsive element binding protein 3-like 1): involved in, IDA PMID:19767743
- Eif2ak4 (eukaryotic translation initiation factor 2 alpha kinase 4): acts upstream of or within, IMP PMID:16176978
- Stat3 (signal transducer and activator of transcription 3): involved in, IMP (occurs in type B pancreatic cell; negatively regulates translation; positively regulates ERAD pathway) PMID:19911006
- Ppp1r15a (protein phosphatase 1, regulatory subunit 15A): acts upstream of or within, IMP PMID:15601821
- Ddit3 (DNA-damage inducible transcript 3): acts upstream of or within, IMP PMID:15601821; IMP PMID:30188326 | involved in, IDA PMID:23624402
- Aatf (apoptosis antagonizing transcription factor): involved in, IDA (occurs in type B pancreatic cell; negatively regulates translation; positively regulates ERAD pathway) PMID:19911006
- Asb11 (ankyrin repeat and SOCS box-containing 11): involved in, ISS; IEA; ISO
- Os9 (amplified in osteosarcoma): involved in, IEA; IBA
- Dnajc3 (DnaJ heat shock protein family (Hsp40) member C3): involved in, IDA PMID:18923430
- Ccnd1 (cyclin D1): acts upstream of or within, IDA PMID:16176978
- Atf4 (activating transcription factor 4): involved in, IDA PMID:23624402
- Bhlha15 (basic helix-loop-helix family, member a15): involved in, IDA PMID:17612490
- Agr2 (anterior gradient 2): acts upstream of or within, ISO PMID:31040128
- Ern1: acts upstream of or within, IDA PMID:10882126; IDA PMID:11430819; IDA PMID:15601821 | involved in, IEA; ISO
- Cul5 (cullin 5): acts upstream of or within, ISO
- Xbp1 (X-box binding protein 1): involved in, IMP PMID:14559994; IDA PMID:16332684; IDA PMID:17612490; IDA PMID:20408817; 4 more
- Sirt1 (sirtuin 1): involved in, IMP PMID:20955178; IEA; ISO

Genes annotated directly: involved in, IBA (10):
Atf6 Atf6b Edem2 Edem3 Ero1b Herpud2 Parp6 Parp8 Serp2 Tmbim4

Genes annotated directly: involved in, ISO (6):
- Creb3 (cAMP responsive element binding protein 3)
- Hspa1a (heat shock protein family A (Hsp70) member 1A)
- Pias2 (protein inhibitor of activated STAT 2)
- Rnf7 (ring finger protein 7)
- Rnf7l (ring finger protein 7 like)
- Vapb (vesicle-associated membrane protein, associated protein B and C)

Genes annotated directly: involved in, IBA; IEA; ISO (5):
Selenos, Parp16, Derl3, Tbl2, Amfr

Genes annotated directly: involved in, ISS; IBA; IEA; ISO (4):
Cdk5rap3 Derl1 Derl2 Yod1

Further genes annotated to more specific terms (11):
Akt1, Bfar, Dnajc10, Eif2s1, Manf, Pdia6, Rpap2, Rtcb, Tmbim6, Tmed2, Zbtb8os

GO term: endoplasmic reticulum unfolded protein response
The series of molecular signals generated as a consequence of the presence of unfolded proteins in the endoplasmic reticulum (ER) or other ER-related stress; results in changes in the regulation of transcription and translation.
Identifier: GO:0030968
Synonyms: ER unfolded protein response; erUPR
Parent terms: is a response to endoplasmic reticulum stress; is a intracellular signal transduction; part of cellular response to unfolded protein
Child terms with annotated genes: IRE1-mediated unfolded protein response (13); PERK-mediated unfolded protein response (9); ATF6-mediated unfolded protein response (1)
